Organism: Sus scrofa
Source: Gene Ontology annotations
Aspect: molecular function
Evidence codes: IBA biological aspect of ancestor; IEA electronic annotation; ISS sequence or structural similarity

Genes annotated directly (2):
- ABCC13 (ATP binding cassette subfamily C member 13): enables, IBA
- ABCG2A (ATP binding cassette subfamily G member 2A): enables, IEA; ISS

Genes annotated directly: enables, IEA (12):
ABCA3 ABCA8 ABCB5 ABCC11 ABCC5 LOC100152536 LOC100153359 LOC100517850 LOC100518860 LOC100738425 LOC102167784 RALBP1

Genes annotated directly: enables, IEA; IBA (4):
ABCC2, ABCC10, ABCC1, ABCC3

GO term: ABC-type xenobiotic transporter activity
Catalysis of the reaction: ATP + H2O + xenobiotic(in) = ADP + phosphate + xenobiotic(out).
Identifier: GO:0008559
Synonyms: ATP-dependent xenobiotic transmembrane transporter activity; xenobiotic transmembrane transporting ATPase activity
Parent terms: is a xenobiotic transmembrane transporter activity; is a ABC-type transporter activity
